Disease: Bothnian type palmoplantar keratoderma
Species: Mus musculus
Database: Alliance of Genome Resources disease annotations
Description: A nonepidermolytic palmoplantar keratoderma characterized by a diffuse nonepidermolytic form of palmoplantar keratoderma where the affected areas take on a white, spongy appearance upon exposure to water that has material basis in heterozygous mutation in the AQP5 gene on chromosome 12q13.12.
Identifier: DOID:0111707
Synonyms: Diffuse Palmoplantar Keratoderma, Bothnian Type; PPKB
Parent terms: is a nonepidermolytic palmoplantar keratoderma; is a autosomal dominant disease; is a Diffuse Palmoplantar Keratoderma
Evidence codes: IEA electronic annotation

Associated genes (1):
- Aqp5 (aquaporin 5): implicated via orthology, IEA based on AQP5 (Hsa)
